GO term: glycosphingolipid metabolic process
Species: Bos taurus
Database: Gene Ontology annotations
Description: The chemical reactions and pathways involving glycosphingolipids, any compound with residues of sphingoid and at least one monosaccharide.
Identifier: GO:0006687
Synonyms: glycosphingolipid metabolism
Parent terms: is a glycolipid metabolic process; is a sphingolipid metabolic process
Child terms with annotated genes: ganglioside metabolic process (18); globoside metabolic process (1); glycosylceramide metabolic process (9); glycosphingolipid biosynthetic process (19); glycosphingolipid catabolic process (13)
Aspect: biological process
Evidence codes: IEA electronic annotation

Genes annotated directly (1):
- ST6GALNAC3 (ST6 N-acetylgalactosaminide alpha-2,6-sialyltransferase 3): involved in, IEA

Further genes annotated to more specific terms (34):
B3GALT1, B4GALT3, B4GALT4, B4GALT6, DEGS1, FA2H, FUT4, FUT9, GAL3ST1, GALC, GBA1, GBA2, GBA3, GLA, GLB1, GM2A, HEXA, HEXB, KDSR, NEU1, NEU2, NEU3, NEU4, PLEKHA8, SPTSSA,
ST3GAL1, ST3GAL2, ST6GALNAC4, ST6GALNAC5, ST6GALNAC6, ST8SIA2, ST8SIA3, ST8SIA4, ST8SIA6
